JHU-022
Homo sapiens, Harmonizome dataset COSMIC Cell Line Gene Mutation Profiles

Human head and neck squamous cell carcinoma (HNSCC) cell line. (BRENDA Tissue and Enzyme Source Ontology, BTO_0003887)

Set type: cell line
Association: gene-cell line associations by mutation of gene in cell line
Measurement: gene mutation by data aggregation

Genes (304):
A2M, AANAT, ABCA9, ABCF3, ACTC1, ACVR2B, ADAMTSL1, ADCY8, AGPAT5, AHNAK, AHNAK2, AK9, AKAP4, ALAD, ALG3, AMELY, AP1G1, AQP8, ARHGDIA, ARID5B, ARRDC5, ASB18, ASCC1, ASPM, ATP10D,
ATP13A4, ATP4B, BAAT, BCAM, BIRC6, BTBD9, CACNA1G, CAMSAP1, CCDC88B, CCN2, CD163, CD46, CD80, CD82, CDH11, CEP95, CHD7, CHERP, CHL1, CLCN3, CLEC16A, CLSTN1, CLSTN3, CMPK2, COL6A3,
CPNE6, CREB3, CRELD2, CRHR1, CRIPAK, CTNND1, CYP46A1, CYP4F11, DACT2, DENND2C, DHX34, DISP3, DNAH8, DNAJB4, DNALI1, DOCK10, DYNC1H1, DYRK1A, ECE2, EEA1, EHMT1, ELN, ENO4, ENPP1, EPHB3,
ERCC3, ERN1, EVX1, EYA2, F5, FAM111B, FAM186A, FAT1, FBXL19, FCAR, FCGBP, FGD4, FGD6, FOLR3, FRG1, FRG2C, FRMD8, GALNT3, GFRA1, GLDN, GLIS1, GLOD4, GOLM2, GSN, GSR,
HCN1, HCN4, HEG1, HIVEP1, HOMER2, HOXC5, HP, HPN, HRNR, HSD17B7, HYDIN, IFT38, IFT80, IGSF10, IL17B, IL7, INSRR, ITCH, KANK4, KCNJ3, KIAA1671, KIAA1958, KIF26B, KMT2C, KRABD5,
KRTAP1-3, KSR2, LAMA4, LIMD1, LONRF1, LOXHD1, LRRC23, LRRC36, LRRC52, LZTS1, M6PR, MADD, MAN2B2, MAP2K5, MAP3K14, MAP3K21, MAPRE2, MBTD1, MC5R, MEIS2, MELTF, MIOX, MNMIP1, MROH2B, MRPL4,
MRPL52, MRPS18B, MRPS5, MSH2, MSH4, MTERF1, MUC12, MUC16, MYLK, MYO15A, MYO18B, N4BP1, NAALAD2, NAE1, NBPF10, NCEH1, NCOA5, NCOR2, NDUFC2, NEK9, NFAT5, NFE2L1, NFKBIB, NIPBL, NLRP9,
NME1-NME2, NME2, NME2P1, NMU, NPIPB15, NUDT15, NUP214, OBSCN, OR10A6, OR2G6, OR5AU1, OR5P3, OR6C6, OTOG, PCDHA2, PCDHA7, PCDHB11, PCDHGA5, PCDHGA9, PCNX1, PCNX4, PDZRN4, PHACTR1, PHF14, PHIP,
PICALM, PIK3C2B, PIK3C3, PIKFYVE, PKP4, PLCD3, PLEC, PLEKHH1, PLEKHH3, POU1F1, PPP2R1A, PPP2R5A, PPP2R5C, PRB2, PREX2, PRR5L, PSD, PTPRF, PTPRT, RARRES2, RBM26, RBM39, RETN, RIPK3, RNF144A,
RP1L1, S1PR2, SETD1A, SGSM1, SH2B2, SH2D2A, SH2D5, SHB, SI, SIGLEC10, SIGLEC12, SINHCAF, SLC22A23, SLC35E4, SLMAP, SMAD2, SMC4, SNCAIP, SNX5, SOX5, SPATA9, SPECC1L, SRRD, SRRM4, ST6GALNAC2,
STAB1, STAU1, STC1, SUGT1, SUMF2, SURF1, SWT1, SYNE1, SYNE2, SYNJ1, TAF4B, TAX1BP1, TECRL, THSD1, TIAM1, TMBIM4, TMEM131, TMEM184B, TNIK, TNPO2, TNR, TOP1MT, TP53, TPRX1, TRAF6,
TTN, TUSC3, TXK, UBP1, ULK4, UNC13B, UROD, USH2A, USP40, VARS2, VPS11, WEE2, YIF1B, ZDHHC13, ZEB2, ZFC3H1, ZFHX2, ZFHX4, ZNF12, ZNF324, ZNF354C, ZNF513, ZNF57, ZNF572, ZNF729,
ZNF788P, ZNF792, ZNF844, ZSCAN5DP
